Organism: Homo sapiens
Source: Gene Ontology annotations
Aspect: biological process
Evidence codes: IEA electronic annotation; ISS sequence or structural similarity

Genes annotated directly (1):
- HMGB1 (high mobility group box 1): involved in, ISS; IEA

Further genes annotated to more specific terms (19):
AHR, BTLA, CD274, FBXO38, HLA-DRB1, HLA-DRB3, HSPD1, IL4I1, KLHL22, LAG3, MAPK3, MR1, PDCD1, PRKAA1, SLC22A13, TNFRSF14, UFL1, USP5, YWHAG

GO term: regulation of T cell mediated immune response to tumor cell
Any process that modulates the frequency, rate, or extent of a T cell mediated immune response to tumor cell.
Identifier: GO:0002840
Synonyms: regulation of T cell mediated immune response to tumour cell; regulation of T lymphocyte mediated immune response to tumor cell; regulation of T-cell mediated immune response to tumor cell; regulation of T-lymphocyte mediated immune response to tumor cell
Parent terms: is a regulation of T cell mediated immunity; is a regulation of immune response to tumor cell
Regulates: regulates T cell mediated immune response to tumor cell
Child terms with annotated genes: negative regulation of T cell mediated immune response to tumor cell (8); positive regulation of T cell mediated immune response to tumor cell (9); regulation of T cell tolerance induction to tumor cell (2); regulation of T cell mediated cytotoxicity directed against tumor cell target (2)
